Gene set: DKMG
Species: Homo sapiens
Database: Enrichr library ARCHS4 Cell-lines
Set type: genes most highly and specifically expressed in a cell line or tissue across uniformly processed public RNA-seq samples
Resource: http://amp.pharm.mssm.edu/archs4

Genes (2395):
A2M, ABCB4, ABCB5, ABCG1, ABHD17AP1, ABI3, ABI3BP, ABLIM2, ABR, ACAN, ACAP1, ACCSL, ACER1, ACKR1, ACO2, ACOT7, ACP5, ACSS1, ACTB, ACTBL2, ACTBP1, ACTBP7, ACTG1, ACTG1P18, ACTG1P19,
ACTL8, ACTN4, ACTN4P2, ACTP1, ADA, ADAM12, ADAM1A, ADAM23, ADAM33, ADAM8, ADAMTS12, ADAMTS15, ADAMTS17, ADAMTS18, ADAMTS19, ADAMTS2, ADAMTS5, ADAMTS7, ADAMTS7P1, ADAMTS7P3, ADAMTS8, ADAMTS9, ADAMTSL1, ADAP1, ADARB2,
ADCK2, ADCY1, ADCY2, ADCY8, ADCYAP1, ADGRA2, ADGRB1, ADGRB2, ADGRE5, ADGRG1, ADGRG7, ADORA2A, ADPRH, ADRA1B, ADRA1D, AEBP1, AFAP1, AFAP1L1, AFAP1L2, AFF2, AFF3, AGAP2, AGPAT1, AGPAT2, AGRN,
AGTR1, AHCYP2, AHCYP3, AHCYP8, AIF1, AIF1L, AJAP1, AK8, AKAP6, AKNA, AKR1C6P, ALDH1A3, ALG12, ALK, ALOX5AP, ALPK2, ALPP, ALX1, AMER2, AMIGO2, AMIGO3, AMOT, AMPH, ANGPT1, ANGPTL2,
ANGPTL5, ANK2, ANKRD1, ANKRD20A10P, ANKRD26P3, ANKRD54, ANKRD63, ANKRD65, ANKS1B, ANO1, ANO4, ANOS1, ANTXRL, ANTXRLP1, ANXA8, ANXA8L1, AP1S2, AP2M1, APBA1, APBB1, APBB1IP, APCDD1, APCDD1L, API5P2, APLP1,
APOBEC3B, APOD, APOE, ARHGAP23, ARHGAP23P1, ARHGAP30, ARHGAP31, ARHGAP45, ARHGAP9, ARHGDIA, ARHGDIB, ARHGEF10L, ARHGEF40, ARHGEF5, ARHGEF6, ARL4C, ARMC9, ARMCX1, ARMCX2, ARMCX7P, ARNT2, ARPC1A, ARPC1B, ARPP21, ARRDC5,
ARSA, ARSF, ARSH, ARSL, ASAH1, ASB2, ASB5, ASCL4, ASIC2, ASPG, ATOH8, ATP10A, ATP10B, ATP11A, ATP13A2, ATP1A1, ATP1A3, ATP2A3, ATP5PBP5, ATP6V0A4, ATP6V0E1P3, ATP6V1E1, ATP6V1G3, ATP8A2, ATRNL1,
AUTS2, AVPI1, AVPR2, AXL, B3GALNT2P1, B3GAT1, B3GAT3, B3GNT3, B3GNT7, B3GNT9, B4GALNT3, B4GALT6, BAALC, BACE2, BAHCC1, BAIAP2L2, BAMBI, BAP1, BARHL2, BARX2, BATF, BCHE, BCL11A, BCL11B, BCL2A1,
BCORP1, BDNF, BEND3P2, BEND5, BEST1, BEX1, BGN, BHLHE23, BIN2, BIN3, BIRC7, BMP10, BMP8B, BMPER, BMS1P13, BMS1P9, BNC2, BNIP3P3, BOC, BOLA3P2, BRSK2, BSCL2, BSNDP2, BSPRY, BTBD2,
BTBD6P1, C1orf116, C1orf94, C1QTNF4, C1QTNF5, C2CD4D, C3, C3AR1, C3P1, C9, CA15P2, CA8, CABLES1, CACNA1C, CACNA2D1, CACNA2D4, CACNG1, CACNG4, CACNG6, CACNG7, CADM3, CADM4, CALB1, CALHM2, CAMK4,
CAPN1, CAPN14, CAPN3, CAPN5, CAPN6, CARD10, CARD11, CARMIL2, CASQ2, CATSPERT, CAV1, CAVIN3, CBFA2T3, CBX3P7, CCDC140, CCDC190, CCDC33, CCDC80, CCDC85A, CCL17, CCL18, CCM2, CCN1, CCN2, CCN3,
CCN4, CCN5, CCND1, CCR12P, CCR5, CCR8, CCR9, CCT8L2, CD151, CD1A, CD1B, CD1C, CD1D, CD1E, CD2, CD200, CD22, CD244, CD247, CD248, CD274, CD276, CD28, CD320, CD38,
CD3D, CD3E, CD3G, CD44, CD48, CD5, CD53, CD6, CD63, CD7, CD74, CD79A, CD81, CD8B, CD96, CD99, CD99L2, CDA, CDC50B, CDH10, CDH11, CDH13, CDH18, CDH19, CDH2,
CDH20, CDH4, CDH6, CDHR1, CDK15, CDK18, CDK2, CDK2AP1, CDK2AP2P2, CDK5R1, CDK5R2, CDKN1A, CDR1, CDRT15P1, CEACAM21, CELF2, CEMIP, CEMP1, CENPM, CERK, CERKL, CERS1, CES5A, CFTR, CGB2,
CGB5, CGB8, CGN, CH25H, CHAC1, CHADL, CHAT, CHCHD6, CHD5, CHI3L2, CHIAP1, CHID1, CHL1, CHPF, CHRDL1, CHRM1, CHRM3, CHRM4, CHRNA6, CHST1, CHST11, CHST14, CHST2, CHST3, CHST6,
CHSY3, CICP5, CICP6, CICP9, CIMAP1C, CIR1P2, CITED1, CKAP4, CLCA1, CLCN4, CLCN7, CLDN1, CLDN11, CLDN14, CLDN3, CLDN4, CLEC11A, CLEC12B, CLEC3B, CLIC5, CLIC6, CLIP3, CLIP4, CLK3P2, CLMP,
CLN6, CLUHP10, CLUHP4, CLUHP5, CMKLR1, CMKLR2, CMTM2, CMTM5, CMTM7, CNDP1, CNDP2, CNGA4, CNIH3, CNP, CNRIP1, CNTFR, CNTN1, CNTN3, CNTN4, CNTN5, CNTN6, CNTNAP2, CNTNAP3P1, CNTNAP3P5, COL11A1,
COL11A2, COL12A1, COL14A1, COL15A1, COL16A1, COL17A1, COL18A1, COL1A1, COL1A2, COL22A1, COL3A1, COL4A1, COL4A2, COL5A1, COL5A2, COL5A3, COL6A1, COL6A2, COL6A3, COL8A1, COL8A2, COL9A1, COL9A3, COLGALT1, COPG1,
COPS6, COPZ2, CORO1A, CORO2B, COX6A2, COX7BP2, CPA2, CPA3, CPN1, CPNE5, CPTP, CPXM1, CREB3L1, CRELD2, CRISPLD1, CRMP1, CRYAB, CRYBA2, CSF1, CSF2, CSNK1E, CSPG4, CSPG4P13, CST2, CST6,
CST7, CTAGE15, CTAGE4, CTBP2P4, CTBP2P6, CTHRC1, CTLA4, CTNNA1P1, CTNNB1, CTRB2, CTSA, CTSB, CTSD, CTSF, CTSG, CTSZ, CX3CR1, CXCL1, CXCL12, CXCL5, CXCL6, CXCL9, CXCR3, CXCR4, CXCR5,
CYB561A3, CYB5R3, CYFIP2, CYGB, CYP11B1, CYP27A1, CYP2T3P, CYP4F25P, CYP7B1, CYTH3, CYTL1, CYYR1, DAAM2, DACT1, DACT2, DAG1, DAPK1, DBH, DCAF12L2, DCAF8L2, DCHS1, DCLK1, DCLK3, DCN, DCSTAMP,
DCT, DCTN1, DDOST, DDR2, DEF6, DENND1C, DENND2B, DEPTOR, DGCR6L, DGKI, DGKZP1, DIPK1C, DIRAS1, DISP3, DKK2, DKK3, DLGAP1, DLGAP2, DLL1, DLL3, DLX1, DLX5, DMBT1, DMKN, DMRT2,
DMRTA2, DMRTC1, DMRTC1B, DNAAF5, DNAJA4, DNASE2B, DND1, DNER, DNTT, DOCK10, DOCK2, DOK2, DOK5, DPPA2P2, DPY19L2P5, DPYSL3, DPYSL5, DRD2, DRGX, DTX1, DTX2, DTX4, DTYMK, DUSP10, DUSP14,
DUSP15, DUSP2, DUSP4, DUX4L19, DUX4L51, DUX4L9, DYNC1I1, DYSF, EBF2, EBF3, EBF4, ECEL1P1, ECEL1P2, ECEL1P3, ECM1, EDIL3, EDN3, EDNRB, EEF1DP2, EEIG1, EFEMP2, EFHD1, EFS, EGR3, EHD1,
EHD2, EHD3, EHF, EIF3KP1, EIF4EBP1, EIF5AP4, ELFN2, ELMO1, ELN, ELOBP1, ELOCP21, ELOVL4, EMC1, EMILIN1, EMP1, EMP3, EN2, ENG, ENHO, ENPP2, ENPP7P11, ENPP7P7, ENTHD1, ENTPD6, ENTREP1,
ENTREP2, EPB41L3, EPDR1, EPHA3, EPHA5, EPHA8, EPHB2, EPHB3, EPHB6, EPX, ERBB3, ERCC2, ERGIC1, ERGIC3, ERLEC1P1, ERP29P1, ESRP1, ESRRG, ETS1, ETV5, EVA1A, EVA1B, EVC2, EVPL, EVX2,
EXOC5P1, EXOSC4, EXTL1, EXTL3, F2R, F2RL2, F8A3, FADS2, FADS2B, FAHD2P1, FAIM2, FAM135B, FAM167A, FAM167B, FAM170A, FAM178B, FAM180A, FAM180B, FAM187B, FAM187B2P, FAM201B, FAM216B, FAM222A, FAM234A, FAM30B,
FAM30C, FAM43A, FAM47DP, FAM50B, FAM78B, FAM86LP, FAM90A11, FAM90A20, FAM90A25P, FAM90A26, FAM9B, FAP, FARP2, FBLN1, FBLN2, FBLN7, FBN1, FBXL14, FBXL7, FBXO39, FCMR, FCN3, FCRLA, FEM1AP2, FERMT3,
FFAR3, FGD1, FGD3, FGF10, FGF14, FGF5, FGF9, FGFBP1, FGFBP2, FGFR2, FGFR4, FGFRL1, FGR, FIBIN, FKBP10, FKBP4P1, FKBP9, FLG, FLI1, FLII, FLNC, FLT1, FMN1, FMN2, FMNL1,
FMNL3, FMOD, FN1, FNDC8, FNTB, FOS, FOSL1, FOXC2, FOXD3, FOXG1, FOXJ1, FOXM1, FOXS1, FREM1, FRMD5, FRMD6, FRMD7, FRMD8, FRMPD4, FSCN1P1, FST, FSTL1, FSTL5, FTH1, FUT3,
FXYD3, FYB1, FYN, FZD1, FZD2, FZD7, G6PC3, GABBR2, GABRB2, GABRR3, GAK, GAL3ST4, GALNT13, GALNT2, GALNT8, GALNT9, GALP, GALR2, GALR3, GANAB, GAP43, GAPDH, GAPDHP14, GAPDHP33, GAPDHP45,
GAPDHP52, GAPDHP66, GAPDHP67, GAPDHP74, GAPDHS, GAS2L1, GAS7, GASK1B, GATA3, GATA4, GATA5, GBA1, GCNT1P4, GDAP1L1, GDF11, GDF15, GDF5, GDF6, GDNF, GFI1, GFPT2, GFRA1, GIMAP1, GIMAP4, GIMAP5,
GIMAP6, GIMAP7, GIPC3, GJA3, GJA5, GJB1, GJB3, GJB4, GJB5, GJB6, GJD2, GLI2, GLI3, GLIS1, GLIS3, GLMP, GLP1R, GLT1D1, GLTPP1, GLUD2, GMPR, GNA12, GNA15, GNAI2, GNAO1,
GNAQP1, GNB1, GNB1L, GNB2, GNG2, GNGT2, GOLGA7B, GOLGA8VP, GP1BB, GPA33, GPAA1, GPAA1P2, GPAT3, GPAT4, GPC1, GPC4, GPM6B, GPNMB, GPR137B, GPR143, GPR149, GPR150, GPR153, GPR158, GPR161,
GPR17, GPR174, GPR176, GPR19, GPR39, GPR55, GPR62, GPR65, GPR87, GPR88, GPRC5A, GPRC5B, GPRIN2, GPSM1, GPSM3, GPX7, GRAP, GRAP2, GREM1, GRHL2, GRIA3, GRIA4, GRIK2, GRK3, GRK5,
GRM3, GRM5, GRM8, GRN, GRP, GSC, GSDMD, GSN, GSTA3, GSTM1, GSTT2, GTF3AP1, GUCY1B1, GUCY2D, GUCY2GP, GXYLT1P3, GYG2, GYPC, GZMA, GZMB, GZMH, GZMK, GZMM, H1-9P, H2AB2,
H2AB3, H2AX, H2BW2, HAPLN4, HAS2, HBEGF, HCG4, HCST, HDAC4, HDAC9, HDLBP, HEPN1, HES6, HEY2, HGF, HHIP, HLA-DMB, HLA-DPB1, HLA-DRA, HLA-DRB1, HLA-DRB5, HLA-T, HM13, HMCN1, HMG20B,
HMGA1P7, HMGB1P35, HMGN1P30, HMGN2P24, HMX2, HMX3, HNF1B, HNRNPCL2, HNRNPCL4, HNRNPKP5, HOMER2P1, HOMER2P2, HORMAD2, HOXA7, HOXD12, HOXD13, HOXD3, HOXD4, HOXD8, HPDL, HPS4, HPSE2, HR, HRNR, HS3ST1,
HSD3B1, HSD3B2, HSD3BP4, HSD3BP5, HSFX1, HSFX2, HSFY3P, HSPA7, HSPA8P4, HSPB1, HSPB2, HSPB3, HSPB6, HSPB7, HTR2A, HTR7, HTRA1, HTRA3, HYDIN2, ICAM2, ICOS, ID3, ID4, IFI16, IFI35,
IFITM10, IFITM8P, IFNL3P1, IGFBP3, IGFBP5, IGFBP6, IGFBP7, IGFL1, IGHV1-24, IGHV3-13, IGHV3-19, IGHV3-29, IGHV3-33, IGHV3-33-2, IGHV3-35, IGHV3-38, IGHV3-41, IGHV4-34, IGHV4-39, IGHV7-40, IGHVII-40-1, IGHVIII-38-1, IGKV1OR-2, IGKV1OR2-108, IGLL1,
IGLL3P, IGLV1-41, IGLV1-50, IGLV1-51, IGLVIVOR22-1, IGSF11, IGSF21, IGSF22, IGSF3, IGSF8, IKZF1, IKZF2, IL12RB2, IL13RA2, IL17C, IL18R1, IL1A, IL1B, IL1R2, IL1RAPL1, IL2, IL22, IL24, IL26, IL2RB,
IL2RG, IL32, IL33R, IL36A, IL36R, IL36RN, IL6, IL7R, IL9R, IMPDH1P6, INAVA, INF2, INHBA, INHBB, INKA1, INPP4B, INPP5F, INSM2, INSRR, IPCEF1, IQCJ, IQSEC3, IRAG2, IRF4, IRF6,
IRS2, IRX6, ISCA1P4, ISLR, ITGA10, ITGA11, ITGA3, ITGA4, ITGA7, ITGA9, ITGAL, ITGB2, ITGB3, ITGB4, ITGB5, ITGB6, ITGB8, ITGBL1, ITIH5, ITIH6, ITK, ITM2A, ITM2C, ITPK1, ITPKB,
JAKMIP1, JAM3, JOSD2, JPH2, KANK2, KBTBD11, KCNA3, KCNA4, KCNA6, KCNAB2, KCND2, KCNH1, KCNH8, KCNIP1, KCNIP3, KCNJ4, KCNK13, KCNK17, KCNK2, KCNN2, KCNN4, KCNQ3, KCNQ5, KCNS1, KCNS3,
KCTD8, KDM5D, KDR, KHDRBS2, KIAA1549L, KIAA1755, KIF17, KIF21B, KIRREL1, KIRREL2, KISS1, KISS1R, KIT, KL, KLF14, KLF17P2, KLHL14, KLHL22, KLHL34, KLHL38, KLHL4, KLK10, KLK5, KLK6, KREMEN1,
KRT1, KRT14, KRT16, KRT17, KRT18P27, KRT19, KRT19P2, KRT2, KRT27, KRT33B, KRT34, KRT5, KRT6A, KRT6B, KRT7, KRT72, KRT73, KRT80, KRT81, KRT87P, KRT89P, KRT9, KRTAP1-1, KRTAP1-5, KRTAP19-5,
KRTAP2-3, KRTAP21-1, KRTAP4-12, KRTAP5-6, L1CAM, LAD1, LAIR1, LAMA1, LAMA3, LAMA4, LAMB1, LAMB3, LAMC2, LAPTM5, LAT, LATS2, LAX1, LAYN, LBH, LBX1, LCE2A, LCE5A, LCK, LCN1, LCN10,
LCN2, LCNL1, LCP1, LCP2, LCT, LCTL, LDB2, LDC1P, LDLRAD3, LDLRAD4, LEF1, LEMD1, LFNG, LGALS1, LGALS3, LGALS3BP, LGALS9B, LGI2, LGI3, LHB, LHFPL1, LHFPL3, LHFPL6, LHX2, LHX5,
LHX9, LIF, LIM2, LIMD2, LIME1, LIMK1, LIMS2, LINC00598, LINGO1, LINGO2, LKAAEAR1, LMCD1, LMF2, LMNA, LMO1, LMTK1, LOX, LOXHD1, LOXL1, LOXL2, LOXL3, LOXL4, LPAR1, LPXN, LRCOL1,
LRFN3, LRIT2, LRP2, LRP4, LRRC10B, LRRC15, LRRC17, LRRC18, LRRC32, LRRC38, LRRC3C, LRRC4, LRRC4B, LRRC52, LRRC53, LRRC8A, LRRIQ4, LRRK2, LRRN1, LRRN4, LRRTM1, LRTM2, LSAMP, LSM3P2, LSR,
LUM, LY6E, LYPD1, LYST, LZTS1, MAB21L2, MACC1, MAF, MAGEA2B, MAGEA6, MAGEA9B, MAGED1, MAGED4, MAGED4B, MAGEL2, MAGOH2P, MAL, MAMDC2, MAMLD1, MAP1A, MAP1LC3A, MAP2K2, MAP3K11, MAP4K1, MAPK4,
MAPK8IP2, MARCHF4, MARVELD1, MATN2, MATN3, MATN4, MBOAT1, MBOAT4, MBP, MC4R, MCAM, MCC, MCEMP1, MCOLN1, MDFI, MDGA1, MDGA2, MDM2, ME3, MED12L, MED15, MEGF10, MEIS3, MEIS3P2, MELTF,
MEOX2, MFAP2, MFAP3L, MFAP4, MFGE8, MFNG, MFSD12, MGAM2, MGAT1, MGAT3, MGAT5, MGAT5B, MGLL, MIA, MIA-RAB4B, MICALL1, MISP, MITF, MLANA, MLC1, MLIP, MLN, MLPH, MLXIP, MMP1,
MMP14, MMP15, MMP16, MMP17, MMP19, MMP2, MMP23A, MMP7, MMP8, MN1, MOCS1, MOG, MOXD1, MPZ, MRC2, MRGPRD, MRGPRE, MRGPRF, MRGPRX4, MRO, MROH3P, MROH6, MRPL35P2, MRPL37P1, MRPL42P4,
MRPL48P1, MRPS33P2, MSC, MSRA, MT1M, MTATP6P16, MTCO2P16, MTMR9LP, MTND5P33, MUC1, MUC16, MUC5B, MUC7, MUCL3, MVB12B, MXRA5, MXRA5Y, MXRA8, MYADML2, MYB, MYCN, MYH14, MYH9, MYO1C, MYO1G,
MYO5A, MYO7B, MYOZ2, MYRF, MZB1, NACAD, NACC2, NAGLU, NAP1L3, NAT2, NAV2, NBPF17P, NCK2, NCKAP1L, NCKAP5, NCLN, NCOR2, NCR2, NCS1, NDN, NDNF, NDP, NDST1, NDST3, NDUFA3P2,
NECAB2, NEFH, NEFL, NELL1, NELL2, NES, NETO1, NEUROD4, NEUROG2, NEXMIF, NFASC, NFATC2, NGF, NGFR, NIBAN1, NIBAN2, NID1, NID2, NKAIN2, NKAIN3, NKAIN4, NKG7, NKX2-2, NKX2-5, NKX2-6,
NKX6-1, NLGN1, NLGN4X, NLRC3, NLRP10, NLRP4, NLRP5, NLRP6, NMRK2, NNMT, NOS2P1, NOTCH1, NOTCH3, NPAS1, NPAS2, NPAS4, NPBWR1, NPLOC4, NPPB, NPPC, NPRL3, NPTX2, NPY6RP, NR0B1, NR1D1,
NR2E1, NR4A1, NR4A3, NRG1, NRG3, NRM, NRN1, NRROS, NRXN2, NSG1, NT5C1A, NT5DC2, NT5E, NTF3, NTM, NTRK1, NTRK2, NTS, NYX, OAF, OCA2, OCSTAMP, OGDH, OGN, OLFML2A,
OLFML2B, OLIG1, OLIG2, OLIG3, OMD, OMG, ONECUT1, OOSP1P2, OPALIN, OPCML, OPN1SW, OPN4, OPRD1, OR10AB1P, OR10H1, OR13D3P, OR13E1P, OR14K1, OR1J1, OR2A1, OR2A20P, OR2A42, OR2H5P, OR2L13, OR2L1P,
OR2T32P, OR2T33, OR2U2P, OR2W3, OR4D1, OR4F15, OR4N2, OR6B3, OR6F1, OR7C1, OR7E101P, OR7E102P, OR7E125P, OR7E26P, OR7E99P, ORAI1, OSGIN1, OTOF, OTOGL, OTOS, OTP, OVOL1, OXCT2P1, P2RX6, P2RY10,
P2RY8, P3H1, P4HB, PABPC1L2A, PABPC1P7, PABPC5, PACSIN2, PAG1, PAMR1, PAPPA2, PARP10, PARVG, PAX3, PAX7, PCBP4, PCDH1, PCDH18, PCDH20, PCDH8, PCDHA2, PCDHA6, PCDHA7, PCDHB10, PCDHB17P, PCDHB4,
PCDHB5, PCDHB6, PCDHB7, PCDHB8, PCDHGB2, PCDHGB7, PCDHGB9P, PCDHGC3, PCDHGC5, PCOLCE, PCYT1B, PDCD1LG2, PDE1B, PDE1C, PDE3A, PDE4B, PDE6H, PDGFB, PDGFC, PDGFRA, PDGFRB, PDIA4, PDLIM4, PDXP, PDYN,
PDZD4, PDZK1IP1, PDZRN3, PDZRN4, PEDS1-UBE2V1, PEG3, PELI2, PEPD, PFN1P9, PGA5, PGAP6, PGBD4P1, PHB1P13, PHB1P18, PHB1P4, PHC2, PHF21B, PHF24, PHGDH, PHLDA1, PHLDA3, PHLDB1, PI15, PI16, PI4KA,
PIANP, PIEZO2, PIGT, PIK3R5, PIK3R6, PIM3, PKD1L1, PKM, PKNOX2, PLA1A, PLA2G6, PLAAT1, PLAAT3, PLAAT4, PLAAT5, PLAC9, PLAT, PLAU, PLB1, PLCB2, PLCL2, PLEC, PLEKHA4, PLEKHB1, PLEKHO2,
PLEKHS1, PLN, PLOD1, PLOD3, PLP1, PLPP2, PLPP4, PLPP7, PLPPR4, PLPPR5, PLXDC1, PLXNA1, PLXNA4, PLXNB3, PLXNC1, PLXND1, PMEL, PML, PMP2, PMP22, PNLIP, PNMA2, PNMA3, PNMA6B, PNMA8B,
POLD2, POLD2P1, POM121B, POMGNT1, PORCN, POSTN, POU3F1, POU3F2, PPAN-P2RY11, PPARGC1A, PPBP, PPM1F, PPP1R2P1, PPP4R3C, PRAC1, PRAC2, PRAME, PRAMEF34P, PRB1, PRB2, PRDM13, PRDM8, PRIMA1, PRKAR1A, PRKAR1B,
PRKCD, PRKCG, PRKCQ, PROKR1, PROM2, PRR16, PRR18, PRR23D1, PRR23D2, PRR36, PRRT4, PRRX1, PRSS22, PRSS23, PRSS3, PRSS33, PRSS35, PRSS3P4, PRUNE2, PSAP, PSMA8, PSMB4, PSMB8, PSPC1P2, PSPHP1,
PTCHD3P1, PTCRA, PTGDS, PTGER4, PTGER4P2, PTGER4P3, PTGFR, PTGS1, PTMAP3, PTN, PTPN20CP, PTPN7, PTPRC, PTPRCAP, PTPRG, PTPRN, PTPRN2, PTPRZ1, PTX3, PUF60, PVRIG, PXDN, PXDNL, PYCARD, PYGB,
QPCT, QSOX1, RAB25, RAB33A, RAB34, RAB37, RAB38, RAB3C, RAB3IL1, RAB44, RAB7B, RAB9B, RAC2, RAD23BP1, RADIL, RAG2, RALYL, RAMP1, RAMP2, RANGAP1, RARRES2P4, RASA4DP, RASAL3, RASGEF1C, RASGRF1,
RASGRP1, RASGRP2, RASSF10, RASSF2, RBFOX1, RBPJL, RCAN1, RCAN2, RCSD1, RCVRN, REG1A, REG3G, RELB, REM1, RENBP, RESP18, RETN, RFLNA, RFLNB, RFPL1, RFTN1, RFX4, RFX8, RGPD1, RGPD2,
RGS1, RGS18, RGS4, RGS5, RHBDD2, RHCG, RHOD, RHOG, RHOH, RHOJ, RIMS1, RIN3, RIPK4, RLBP1, RNASE6, RNF112, RNF133, RNF144A, RNF148, RNF175, RNF212, RNPEPL1, ROPN1, ROPN1B, RORB,
RPE65, RPH3A, RPL23AP26, RPL23AP90, RPL23AP94, RPL29P19, RPL29P23, RPL31P35, RPL7AP28, RPL7AP71, RPS19BP1, RPS21P4, RPS23P6, RPS26P6, RPS4Y1, RPS6KA2, RPSAP33, RPSAP70, RSL24D1P2, RSPH14, RTL3, RTL8B, RTN1, RTN4R, RTP4,
RTP5, RUNX1, RUNX3, RXFP2, RXRG, S100A1, S100B, S100Z, SAA1, SAA2, SAA2-SAA4, SALL4P7, SAR1AP3, SARM1, SASH3, SATB1, SBK1, SCAMP3, SCARA3, SCARA5, SCARB1, SCARF2, SCEL, SCGB1A1, SCGB1D2,
SCML2P2, SCML4, SCN3A, SCN5A, SCUBE1, SDC2, SDC3, SDF2L1, SDHDP6, SEC61A1, SELL, SELP, SELPLG, SEMA3B, SEMA5A, SEMA6A, SEMA6B, SEMA6D, SEPHS1P6, SEPTIN1, SEPTIN14P4, SEPTIN4, SEPTIN5, SEPTIN9, SERINC4,
SERINC5, SERPINA1, SERPINA3, SERPINB12, SERPINB2, SERPINB5, SERPINE1, SERPINE2, SERPINH1, SEZ6L, SFN, SFRP1, SFRP2, SFTA2, SFTPC, SGCA, SGCD, SGCZ, SGIP1, SGK1, SH2B3, SH2D1A, SH2D3C, SH2D7, SH3BP4,
SH3KBP1, SH3PXD2B, SH3TC1, SH3TC2, SHANK1, SHC4, SHISA2, SHISA3, SHISA4, SHISA7, SHISAL1, SHROOM2, SHROOM4, SIGLEC18P, SIRPA, SIRPB3P, SIRPD, SIRPG, SIT1, SIX6, SKAP1, SLA, SLA2, SLAIN1, SLC14A1,
SLC15A3, SLC15A5, SLC16A6, SLC16A8, SLC18A1, SLC1A4, SLC22A17, SLC22A6, SLC24A3, SLC24A4, SLC24A5, SLC25A1P1, SLC25A5P3, SLC25A6P2, SLC27A4, SLC2A10, SLC2A3P1, SLC31A2, SLC32A1, SLC34A1, SLC35A4, SLC35F1, SLC35F3, SLC38A12, SLC38A8,
SLC39A12, SLC3A2, SLC43A3, SLC44A3, SLC45A2, SLC4A2, SLC4A3, SLC52A2, SLC5A10, SLC5A4, SLC6A10P, SLC6A12, SLC6A15, SLC6A19, SLC7A1, SLC7A4, SLC7A5, SLC7A8, SLC8A1, SLC9A3, SLCO1B3, SLCO1B7, SLCO1C1, SLCO3A1, SLIT1,
SLIT3, SLITRK1, SLITRK2, SLITRK3, SLN, SMC1B, SMIM17, SMO, SMOC2, SMPD1, SNAI2, SNCA, SNRPCP9, SNRPN, SNTB1, SNTG2, SNX18P13, SNX18P23, SNX18P24, SNX18P9, SNX8, SOD3, SOHLH1, SORBS1, SORCS1,
SORCS2, SORCS3, SOWAHB, SOX1, SOX10, SOX11, SOX5, SOX8, SPACA5, SPARC, SPATA31A1, SPATA31A3, SPATA31A6, SPATA31A7, SPDYE12, SPDYE17, SPDYE20P, SPHK1, SPINT1, SPNS3, SPOCK1, SPOCK2, SPON1, SPP1, SPRR2A,
SPRR2D, SPRY2, SPRY4, SPSB4, SPX, SQSTM1, SRM, SRPX, SRPX2, SRSF9P1, SSC5D, SSH1, SSPN, SSR2, SSTR3, ST13P20, ST14, ST3GAL4, ST3GAL5, ST3GAL6, ST6GAL2, ST6GALNAC1, ST6GALNAC2, ST6GALNAC3, ST6GALNAC4P1,
ST8SIA2, STAC, STEAP1B, STIM1, STK10, STK25, STK32A, STK32B, STMN2, STOML3, STRA6, STXBP1, SURF4, SV2A, SYDE1, SYNDIG1, SYNGR1, SYNM, SYT14P1, SYT3, SYT8, TACR3, TACSTD2, TAF6, TAF7L,
TAF9P3, TAFA3, TAGAP, TAGLN, TAGLN3, TAL1, TAMALIN, TANGO2, TATDN2P1, TBC1D10A, TBC1D10C, TBC1D16, TBC1D2, TBC1D2B, TBC1D3F, TBC1D3H, TBC1D7, TBCD, TBX2, TBX20, TBX21, TCEAL7, TCF7, TCHH, TCN1,
TCN2, TCTA, TECR, TEKT1, TENM2, TENM3, TESPA1, TEX13B, TF, TFAP2A, TFDP2, TFPI2, TGFA, TGFB1, TGFB1I1, TGFB2, TGM2, THAP7, THBS1, THBS2, THEM5, THEMIS, THNSL2, THY1, TIMP2,
TIMP3, TIMP4, TINAGL1, TKTL1, TLN1, TLNRD1, TLR4, TLX2, TLX3, TM6SF1, TMC6, TMC8, TMCC2, TMED11P, TMED3, TMEFF2, TMEM109, TMEM119, TMEM121B, TMEM125, TMEM132C, TMEM132D, TMEM147, TMEM14DP, TMEM151A,
TMEM151B, TMEM163, TMEM171, TMEM179, TMEM184B, TMEM200A, TMEM200C, TMEM201, TMEM229B, TMEM238L, TMEM244, TMEM255A, TMEM26, TMEM265, TMEM270, TMEM47, TMEM54, TMEM63C, TMEM71, TMEM74, TMIE, TMPRSS5, TMTC1, TMTC2, TNC,
TNF, TNFAIP2, TNFAIP6, TNFRSF11B, TNFRSF14, TNFRSF19, TNFRSF21, TNFRSF4, TNFRSF8, TNFSF8, TNRC6C, TNS3, TOLLIP, TOR2A, TOX, TP53I13, TP53TG3, TP53TG3D, TP53TG3F, TPBGL, TPCN2, TRABD2B, TRAC, TRAF1, TRAF3IP3,
TRAPPC13P1, TRARG1, TRAT1, TRAV13-2, TRAV18, TRAV19, TRAV8-6, TRBC1, TRBC2, TRBJ1-2, TRBJ1-3, TRBJ1-4, TRBJ1-5, TRBJ1-6, TRBJ2-2P, TRBV12-3, TRBV13, TRBV20-1, TRBV26OR9-2, TRBV27, TRBV28, TRBV5-4, TRBV6-5, TRBV7-2, TRBV7-3,
TRBV8-2, TRDC, TREX1, TRGC2, TRGV1, TRGV2, TRGV3, TRGV4, TRGV5, TRGV5P, TRGV7, TRGV8, TRIB2, TRIL, TRIM2, TRIM26BP, TRIM29, TRIM47, TRIM48, TRIM51, TRIM58, TRIM6-TRIM34, TRIM62, TRIM63, TRIM9,
TRIOBP, TRO, TRPC4, TRPC5OS, TRPM1, TRPM2, TRPM3, TRPM8, TRPV2, TRPV4, TSHB, TSHR, TSHZ3, TSPAN11, TSPAN14, TSPAN2, TSPAN33, TSPAN4, TSPAN7, TSPO, TSPYL5, TSSK1B, TSSK2, TTC24, TTC39A,
TTLL10, TTLL8, TTYH1, TTYH2, TTYH3, TUBA1A, TUBA1B, TUBB, TUBB2A, TUBB2B, TUBB3, TUBB4A, TUBB4B, TUBBP8, TWIST1, TXLNGY, TYMS, TYR, TYRO3, TYRP1, UAP1L1, UBA1, UBA52P5, UBA52P6, UBAP1L,
UBASH3A, UBASH3B, UBBP3, UBE2FP1, UBE2Q2P10, UBE2Q2P11, UBE2QL1, UBL3, UBTD1, UCHL1, UCN2, UCP1, UMODL1, UNC13D, UNC5A, UNC93B1, UNC93B4, UPK2, UPP1, UQCRC1, UQCRHP4, USP44, UTS2R, UTY, VAMP5,
VANGL2, VASH1, VAT1, VAV1, VAX1, VAX2, VCAM1, VCAN, VEGFB, VEGFC, VEPH1, VGF, VGLL1, VLDLR, VN1R20P, VN1R80P, VN1R85P, VPS37B, VTCN1, VTI1BP1, VWA1, VWA2, WAS, WDR1, WDR86,
WDR91, WFDC1, WFDC2, WFIKKN2, WIPF1, WNT1, WNT10A, WNT5B, WNT7A, WNT7B, WSCD2, XPNPEP2, XYLT1, YAP1P1, YBX2, YWHAQP7, ZAP70, ZBED1P1, ZBED2, ZBED4, ZCCHC24, ZDHHC1, ZFP57, ZHX2, ZIC1,
ZIC4, ZNF444P1, ZNF469, ZNF488, ZNF536, ZNF560, ZNF603P, ZNF672, ZNF676, ZNF679, ZNF723, ZNF727, ZNF728, ZNF729, ZNF831, ZNF853, ZNF98, ZP1, ZSWIM5P1, ZSWIM5P3
